# Dezocine Action Pathway

Organism: Homo sapiens
Source: PathWhiz, Enrichment Map gene sets

Genes (30):
ATP1B1, CACNB1, FXYD2, ADRA1A, KCNIP2, CACNA1A, PCSK2, GRIN2A, SLC6A4, DRD1, CHRNA4, ATP1A1, ATP1B2, ATP1A4, GRIN1, CACNA2D2, CHRNB2, ATP1B4, SLC6A2, SLC6A3, ATP1A3, KCND2, ATP1A2, POMC, SCN1B,
ATP1B3, GRIN3A, HTR1A, OPRM1, SCN10A

Identifier: PW000653
